# chondrocyte morphogenesis (GO:0090171)

Organism: Danio rerio
Source: FishEnrichr library GO Biological Process GeneRIF
Set type: genes linked to the term through PubMed papers that mention both

Genes (17):
- 192346
- ctsk (cathepsin K)
- frzb (frizzled related protein)
- gcm2 (GCM transcription factor 2)
- gli1 (GLI family zinc finger 1)
- gpc4 (glypican 4)
- hmgcs1 (3-hydroxy-3-methylglutaryl-CoA synthase 1 (soluble))
- ihha (Indian hedgehog signaling molecule a)
- kif5ba (kinesin family member 5B, a)
- panx3 (pannexin 3)
- pth1a (parathyroid hormone 1a)
- ptk2ab (protein tyrosine kinase 2ab)
- scfd1 (sec1 family domain containing 1)
- shha (sonic hedgehog signaling molecule a)
- wls (Wnt ligand secretion mediator)
- wnt5b (wingless-type MMTV integration site family, member 5b)
- wnt9a (wingless-type MMTV integration site family, member 9A)
